# cGMP-PKG signaling pathway

Organism: Mus musculus
Source: miEAA, KEGG mature

microRNAs (248):
mmu-miR-1190, mmu-miR-298-5p, mmu-miR-384-5p, mmu-miR-760-5p, mmu-miR-297c-5p, mmu-miR-1264-3p, mmu-miR-875-3p, mmu-miR-1897-5p, mmu-miR-466c-3p, mmu-miR-544-3p, mmu-miR-7025-5p, mmu-miR-669a-5p, mmu-miR-3078-5p, mmu-miR-380-3p, mmu-miR-204-5p, mmu-miR-466f-3p, mmu-miR-374c-5p, mmu-miR-582-5p, mmu-miR-511-3p, mmu-miR-669f-3p, mmu-miR-106b-5p, mmu-miR-140-5p, mmu-miR-300-3p, mmu-miR-706, mmu-miR-223-3p,
mmu-miR-297a-5p, mmu-miR-497a-5p, mmu-miR-691, mmu-miR-5101, mmu-let-7i-5p, mmu-miR-882, mmu-miR-384-3p, mmu-miR-15a-5p, mmu-miR-1193-3p, mmu-miR-669c-3p, mmu-miR-466e-3p, mmu-miR-1912-3p, mmu-miR-302b-3p, mmu-miR-105, mmu-miR-543-3p, mmu-miR-218-5p, mmu-let-7c-5p, mmu-miR-297b-5p, mmu-miR-495-3p, mmu-miR-466m-3p, mmu-miR-190a-5p, mmu-miR-297b-3p, mmu-miR-195a-5p, mmu-miR-344e-3p, mmu-miR-3470a,
mmu-miR-146a-5p, mmu-miR-451a, mmu-miR-125b-5p, mmu-miR-410-3p, mmu-miR-129-5p, mmu-miR-3087-3p, mmu-miR-34b-5p, mmu-miR-3071-5p, mmu-miR-181d-5p, mmu-miR-143-3p, mmu-miR-669e-5p, mmu-miR-1258-5p, mmu-miR-683, mmu-miR-185-5p, mmu-miR-669m-3p, mmu-miR-327, mmu-miR-134-5p, mmu-miR-129-2-3p, mmu-miR-883a-5p, mmu-miR-466e-5p, mmu-miR-126a-3p, mmu-miR-8103, mmu-miR-466d-5p, mmu-miR-211-5p, mmu-miR-7b-5p,
mmu-miR-377-3p, mmu-miR-20a-5p, mmu-miR-466p-3p, mmu-miR-5104, mmu-miR-290a-5p, mmu-miR-1894-5p, mmu-miR-1198-5p, mmu-miR-181a-5p, mmu-miR-1904, mmu-miR-466n-3p, mmu-miR-3473a, mmu-miR-125b-1-3p, mmu-miR-5113, mmu-let-7d-5p, mmu-miR-1933-3p, mmu-miR-181b-5p, mmu-miR-125a-3p, mmu-miR-135a-5p, mmu-miR-145a-5p, mmu-miR-509-5p, mmu-miR-3089-5p, mmu-miR-30b-3p, mmu-miR-96-3p, mmu-miR-149-5p, mmu-miR-758-3p,
mmu-miR-3960, mmu-miR-1b-5p, mmu-miR-669p-5p, mmu-let-7a-5p, mmu-miR-3095-3p, mmu-miR-182-5p, mmu-miR-24-3p, mmu-miR-139-5p, mmu-miR-3074-2-3p, mmu-miR-344d-3p, mmu-miR-466l-5p, mmu-miR-694, mmu-miR-29b-3p, mmu-miR-20b-5p, mmu-miR-742-3p, mmu-miR-31-5p, mmu-miR-342-5p, mmu-miR-26a-5p, mmu-miR-27a-5p, mmu-miR-1942, mmu-miR-466p-5p, mmu-miR-6998-3p, mmu-miR-10a-3p, mmu-miR-466a-3p, mmu-miR-187-3p,
mmu-miR-362-5p, mmu-miR-125a-5p, mmu-miR-3967, mmu-miR-10a-5p, mmu-miR-1961, mmu-miR-369-3p, mmu-miR-499-5p, mmu-miR-3098-3p, mmu-miR-129-1-3p, mmu-miR-804, mmu-miR-30a-5p, mmu-miR-466b-3p, mmu-miR-669f-5p, mmu-let-7b-5p, mmu-miR-1199-5p, mmu-miR-295-3p, mmu-miR-340-5p, mmu-miR-686, mmu-miR-466a-5p, mmu-miR-30e-5p, mmu-miR-1907, mmu-miR-374b-5p, mmu-miR-3473c, mmu-miR-466q, mmu-miR-363-5p,
mmu-miR-181c-5p, mmu-miR-677-5p, mmu-miR-503-5p, mmu-miR-124-3p, mmu-miR-302d-3p, mmu-miR-155-5p, mmu-miR-7018-5p, mmu-miR-362-3p, mmu-miR-15b-5p, mmu-miR-5626-3p, mmu-miR-136-5p, mmu-miR-3057-5p, mmu-miR-10b-5p, mmu-miR-1187, mmu-miR-17-5p, mmu-miR-148a-3p, mmu-miR-466i-5p, mmu-miR-425-5p, mmu-miR-764-5p, mmu-let-7e-5p, mmu-miR-29b-1-5p, mmu-miR-1192, mmu-miR-30c-5p, mmu-miR-467f, mmu-miR-712-5p,
mmu-miR-1306-5p, mmu-miR-19b-3p, mmu-miR-1968-5p, mmu-miR-302a-3p, mmu-miR-324-3p, mmu-miR-291a-3p, mmu-miR-466i-3p, mmu-miR-214-3p, mmu-miR-466d-3p, mmu-miR-335-3p, mmu-miR-431-5p, mmu-miR-1251-5p, mmu-miR-30b-5p, mmu-miR-450b-5p, mmu-miR-3093-3p, mmu-miR-98-5p, mmu-miR-153-3p, mmu-miR-27b-3p, mmu-miR-7220-5p, mmu-miR-322-5p, mmu-miR-3085-3p, mmu-miR-3064-5p, mmu-miR-29c-3p, mmu-miR-466g, mmu-miR-106a-5p,
mmu-miR-329-3p, mmu-miR-142a-3p, mmu-miR-150-5p, mmu-miR-669b-5p, mmu-miR-9-5p, mmu-miR-1a-3p, mmu-miR-3097-5p, mmu-miR-466o-3p, mmu-miR-467g, mmu-miR-669l-5p, mmu-miR-3074-5p, mmu-miR-301b-3p, mmu-miR-541-5p, mmu-miR-466k, mmu-let-7g-5p, mmu-miR-342-3p, mmu-miR-494-3p, mmu-miR-7a-5p, mmu-let-7f-5p, mmu-miR-687, mmu-miR-3090-3p, mmu-miR-188-5p, mmu-miR-1941-3p, mmu-miR-378a-3p, mmu-miR-574-5p,
mmu-miR-709, mmu-miR-672-3p, mmu-miR-5121, mmu-miR-16-5p, mmu-miR-133a-3p, mmu-miR-743b-5p, mmu-miR-3065-5p, mmu-miR-101a-3p, mmu-miR-741-3p, mmu-miR-199a-3p, mmu-miR-3069-3p, mmu-miR-2136, mmu-miR-339-5p, mmu-miR-93-5p, mmu-miR-294-3p, mmu-miR-346-5p, mmu-miR-664-3p, mmu-miR-511-5p, mmu-miR-30d-5p, mmu-miR-292a-5p, mmu-miR-1195, mmu-miR-207, mmu-miR-135b-5p
